# MAFF (MAF bZIP transcription factor F)

Organism: Homo sapiens
Source: ChEA3, Enrichr query co-occurrence library
Content: the 300 genes that most often appear with the factor in gene lists submitted for enrichment analysis

Co-occurring genes (299):
ATF3 EGR1 BHLHE40 FOS GADD45B IER3 JUN DUSP12 JUNB DUSP5 CDKN1A PPP1R15A TNFAIP3 ZFP36 CSRNP1 DUSP6 SERPINE1 DDIT4 HBEGF CEBPB CCN1 KLF6 NR4A1 ADM PHLDA1
KLF4 FOSB ICAM1 MYC NFKBIA FOSL1 PLAUR SOCS3 PTGS2 NFIL3 SGK1 FOSL2 GEM TNFRSF12A GDF15 GADD45A EGR2 ERRFI1 HOOK2 HMOX1 TRIB1 CXCL2 DUSP4 VEGFA THBS1
CCN2 EMP1 NFKBIZ PMAIP1 IRS2 SLC38A1 IER2 BTG2 CXCL10 CEBPD MT2A NR4A2 CNTN1 CCL2 RGS2 NR4A3 CD44 SDC4 LONP1 PFKFB3 CXCL1 LIF NAMPT ADAMTS1 PLK3
DDIT3 RHOB IFRD1 EPHA2 NDRG1 IL1B TIPARP IL6 IRF1 TXNIP CXCL8 TGM2 KLF10 BIRC3 SLC7A11 AURKB UPP1 ID1 TRIB3 HSPB1 PLK2 MCL1 RND3 ETS2 EGR3
PGAP3 TINAGL1 SLC2A3 CXXC1 SIK1 BCL3 INSIG1 CCND1 JUND BTG1 ANGPTL4 PLAU RELB SLC7A5 PIM3 SLC2A1 SERPINB8 SPHK1 TSC22D3 PXDN KLF2 IGFBP3 DLEC1 CD83 TIMP1
GATD3 LGALS3 BCL6 AKAP12 ANXA1 ISG20 MAP3K8 RGS16 IER5 INHBA ZC3H12A GBP2 TGIF1 EDN1 GADD45G TUBB6 LDLR ID2 C3 G0S2 DUSP2 HSPA1A NEDD9 CHAC1 CYP1B1
HERPUD1 CXCR4 SPRY4 NFKB2 TNFAIP2 VIM ID3 MTHFD2 CITED2 SERTAD1 ZFP36L1 NCOA3 FN1 AREG CD55 PRNP MAFK TIMP3 SMIM29 TM4SF1 VSIG2 GCH1 LRIG1 CSTB SLC20A1
ENC1 IFIT3 PLIN2 NOCT SPRY2 GABARAPL1 NUPR1 FHL2 STC2 ARID5A MXD1 SOCS2 ITM2C FKBP5 ISG15 IFITM3 KLF9 PTX3 SQSTM1 PLAT SLC25A21 SOD2 THBD DNAJB9 ASNS
BAG3 ANXA2 DNAJB1 PDE4B SMAD7 DDR2 TAGLN LCN2 RGS1 MAFB CSF1 PDK4 ETS1 ITGA5 EPAS1 GPNMB SLC3A2 KDM6B S100A10 TGFBI SRGN ATF4 AHNAK LGALS1 RRM2
STC1 TNC CXCL3 DUSP10 RCAN1 TFRC LMNA GPRC5A TAGLN2 ANXA3 IRF7 S100A6 RGCC ETV5 CAV1 CLU ABCA1 SERPINE2 SLC38A2 SOX9 STAT1 SERPINB2 HSPA5 NT5E RSAD2
IRAK2 NOL3 IFIT1 IFIT2 FABP5P1 S100A4 RASD1 S100A8 CD14 ARL4C PGF PLPP3 PNRC1 PTGER4 CCL5 PMEPA1 KLF5 CD274 SOX4 TUBB2A NIBAN1 IL1RN ARRDC3 SLC25A25 BASP1
IL1A EREG PDPK1 ACTN1 LITAF S100A9 PTP4A3 SPRY1 OSMR COLEC11 PHLDA2 ELL2 KRT18 CCL20 RUNX1 JAG1 POLR1G MGLL PLPPR3 PSAT1 SPSB1 HMGCS1 CCND2 PRDM1
